# Cortical amygdalar area, posterior part, lateral zone, layer 3

Organism: Mus musculus
Source: Enrichr library Allen Brain Atlas
Set type: genes expressed above or below the brain average in a brain structure
Resource: http://www.brain-map.org/

Up-regulated or higher (301):
Abca8b, Abhd11, Abhd14b, Abhd16a, Abtb1, Acot12, Acvr2a, Adgrl2, Agtr1a, Aire, Aldh18a1, Alkbh2, Angel2, Ankle2, Ap2m1, Aplnr, Arhgef12, Armc10, Armc7, Armc9, Asb6, Bnc1, Atg10, Rad54l, Auts2,
Bcat2, Bcl2l2, Bcorl1, C10ORF35, C3ORF14, C6ORF141, C9ORF85, Camk2d, Ccdc42, Ccdc60, Ccdc80, Ccl4, Cd247, Cd2bp2, Cdh16, Cdh4, Cdrt4, Cenpn, Cep55, Cetn3, Chchd6, Chic2, Chmp2b, Cldn19, Clspn,
Cmbl, Cmtm4, Cnot1, Cnot9, Col23a1, Col4a1, Colgalt1, Cpt1c, Crb1, Crim1, Crispld1, Crnkl1, Crtc2, Cyp8b1, Dach1, Ddi2, Ddx39a, Dhrs11, Dhx34, Dmbt1, Dmwd, Dnajb11, Dnajb12, Dus1l, E2f2,
E2f4, Ecel1, Eefsec, Efna1, Eif2b2, Eipr1, Eml6, Erc2, Ern2, Esr1, Fam162a, Fam181b, Fance, Fbxl6, Fem1a, Fgf13, Filip1, Fndc7, Foxd1, Foxj3, Fyco1, Glce, Glt8d1, Gmip, Gng7,
Gnpat, Gpr85, Gps2, Grhl1, Grin2d, Grxcr2, Gspt2, Gtf2e1, Gtf2f2, Hand1, Haus8, Ppox, Hinfp, Hint2, Hlcs, Hnf1b, Hps1, Hsd17b10, Ilkap, Itgb8, Junb, Kcnc4, Kcnk13, Kcnv2, Kctd4,
Kctd6, Kdm6a, KIAA1598, Kif18a, Kif23, Kng1, L2hgdh, Lhx2, Lime1, Lman2l, Lmo7, Lpl, Lrrc42, Lsm12, Ltk, Lypd1, Mapk3, Mapkapk2, Marcksl1, Mdp1, Meig1, Met, Mip, Mkln1, Mrps31,
Mrps5, Mtfp1, Mybbp1a, Myh11, N4bp2l1, Nadk, Ncoa2, Ndufv3, Nectin1, Negr1, Neurl1a, Nfu1, Nhsl1, Nkain2, Nle1, Nol11, Nr2f1, Nucb2, Omg, Otof, Otulinl, Oxtr, P2ry12, Pak3, Pard6b,
Parp14, Pax9, Pcgf6, Pcsk9, Pde9a, Picalm, Pip5k1b, Pkia, Pkig, Pkp1, Plcz1, Plekhf2, Plscr3, Plscr4, Plxnc1, Polr2k, Ppm1g, Ppm1j, Ppp1r7, Ppp2ca, Prkcz, Prokr2, Prph2, Prr3, Ptger4,
Ptpn1, Ptrh2, Ptx3, Rab27a, Ralgps2, Rapgef4, Rcan1, Rcc1l, Rdh12, Rfc5, Rfx3, Rhbdd1, Rnf121, Rnf130, Rnpepl1, Rps6kb1, Rps7, Rreb1, Saa1, Sbsn, Serp2, Sf3a1, Shmt1, Six1, Slc16a14,
Slc25a35, Slc25a43, Slc26a2, Slc2a10, Slc2a3, Slc4a10, Slco3a1, Slitrk5, Smoc1, Smpd4, Smpdl3b, Smurf2, Sox8, Spaca1, Spata19, Spryd4, Sptlc1, Ssr3, Sstr1, Stc2, Stn1, Styk1, Sytl5, Tbpl1, Tceal9,
Tcf3, Tek, Tfpt, Tgfb3, Tgm5, Thap2, Thbs3, Thoc3, Thra, Tlx1, Tmem218, Tmem39b, Tmem9, Tmlhe, Top3b, Tprg1, Traf1, Trafd1, Trh, Trhr, Trim24, Trim25, Trmt2a, Trmt5, Trpc4ap,
Trpc7, Trub1, Tsc22d1, Ube2a, Uhrf2, Ulbp1, Usp10, Usp16, Vil1, Vit, Wipf1, Xkr8, Xpo7, Xrcc6, Yap1, Yipf5, Ypel1, Zbtb35, Zdhhc6, Zfp57, Zfp593, Zfyve21, Zhx1, ZNF395, Znrf2,
Zxdc

Down-regulated or lower (300):
C17ORF89, Vwf, Cpm, Cldn22, C4ORF36, Ugt8a, ZNF449, Mcm8, Cdr2l, Atg4a, Gpr107, Adamtsl3, Prom1, Rbms1, Tubb4a, Agtrap, Ahnak, Sit1, Cyb5d1, Kif5a, Or4k5, Ttyh2, Ankrd24, Hpse, Spast,
Tjp2, Cd109, G6pdx, Cdh18, Cavin4, Rnf112, Idh2, Hadhb, Lgi4, Slc12a2, Magea10, Klc4, C9ORF50, Eci1, Vegfd, Nccrp1, Scn4b, Fam170b, Rab44, C1ql4, Slc44a1, Wdr54, Kif13a, Tmtc4, Ppard,
Hjurp, Tph1, Tnnt1, Phactr4, Tspan17, Patl2, Pak4, Lpar1, C9ORF69, Nif3l1, Lgi3, Edil3, Llgl1, Slc25a39, Kifc3, Tmem169, Clvs1, Has3, Sc5d, Nsmaf, Plekhh1, Ndrg1, Pdcl2, Nphs1, Ccl1,
Slc38a2, Plcb4, Pmp22, Ppp2r3a, Gpx2, Nalcn, Ca14, C16ORF13, Mrps11, Prr9, Hivep1, C9ORF171, Slc6a13, Zcchc17, Stxbp3, Edn1, Ttbk2, Lrrc10b, Chrne, Plekhg3, Drc11, H1f6, Snupn, Klk6, Carmil1,
Ppm1n, Mog, Nod1, Nfatc2, Msi1, Arrdc5, Cntn2, Prkcb, Clec5a, Icam1, Sod1, Tstd2, Comtd1, Pax4, Pcdhb8, Scrt1, Crbn, Urod, Plekhb1, Dnajc5b, Spesp1, Paqr5, Glrx, Copa, Dock11,
Il6st, Lrrc8c, Ca2, Afp, Clcnkb, ERVFRD-1, Cdk15, Nmral1, Fmo3, Nfatc3, C11ORF70, Ptchd1, Pkp3, Ctns, Setbp1, Odam, Neil1, Adss1, Alpi, Ephb1, Anxa5, Cldn11, Cntn6, Stip1, Mier1,
Psat1, Fam170a, Gtpbp8, Ccdc61, Fcrl5, Col11a2, Cpne3, Trim66, Fan1, Gsn, SERPINB1, Sorbs3, Timm23, Lrch2, Rasa4, Cdc50b, Fpr2, Aspa, ZNF251, Hcn2, Stk33, Bcl6b, Rasgrp2, LOC100507656, Hcn3,
SLC35E2B, Inpp5a, Mag, Jam2, Lrig3, Emb, Gtse1, Csrp1, Opalin, Abca7, Acbd7, Riiad1, Sox13, Tchp, Pcdhb11, Cldn12, Cd55, Hcfc1r1, Or4n5, Nr1h2, Csf1, Slc16a1, Vsig10l, Deptor, Nudcd1,
Dcp1b, Kcnj10, Ndufb5, Eya4, C2ORF88, Noxa1, Kcnh2, Septin4, Fgfr2, Ccdc120, ZNF804B, Arhgef10l, Itgb1bp1, Ccdc78, Snx19, Akap12, Syt15, Th, Vcl, Cyp27a1, Stard5, Ergic2, Mobp, Dscam, Ankrd44,
Mbp, Rprd1b, Map2k6, Tspan2, Nbeal2, Gramd2b, Phlpp1, Zan, Cryba2, Rpp30, Fads6, Chchd7, Ptger1, Mcam, Golga4, ZNF91, Uqcr10, Trmu, Gp2, Fndc5, Nlrp3, FAM205A, Ccr10, Ppie, Ppp1r14a,
Tsc22d3, Atp8b1, Vegfb, Itgb1, Gatm, Hoxa10, Stag2, Or10j5, Unc5b, Syde1, Cryab, Clec14a, Nus1, Chchd10, Clic4, Pptc7, Pom121l2, Parvb, Pkn3, Nanos3, Suclg1, Zfp30, Klhl1, Drd5, Pym1,
Ptgds, Lipa, Rad50, Mkrn3, Cpeb2, Gpr179, Cryba4, Cib3, Slc25a13, C9orf72, Tex13b, Tpst2, Dtwd2, C2ORF44, Nxph4, Prdx1, Nags, C10ORF62, Cebpg, Lpar6, Samd10, CYP2F1, Scn1a, Npc1, Elovl5
